Organism: Mus musculus
Source: Alliance of Genome Resources disease annotations
Evidence codes: IEA electronic annotation

Associated genes (1):
- Usp9x (ubiquitin specific peptidase 9, X chromosome): implicated via orthology, IEA based on USP9X (Hsa)

Disease: female-restricted syndromic X-linked intellectual disability 99
A syndromic X-linked intellectual disability characterized by delayed psychomotor development, mild to moderate intellectual disability, and a wide range of additional congenital anomalies that has material basis in heterozygous mutation in the USP9X gene on chromosome Xp11.4.
Identifier: DOID:0112025
Synonyms: MRXS99F; syndromic X-linked intellectual developmental disorder 99, female-restricted; syndromic X-linked mental retardation 99, female-restricted; X-linked female restricted facial dysmorphism-short stature-choanal atresia-intellectual disability
Parent terms: is a syndromic X-linked intellectual disability; is a X-linked dominant disease
